Organism: Homo sapiens
Source: ChEA3 tissue library, circulatory
Content: genes co-expressed with the factor in samples of this tissue

Co-expressed genes (300):
AC092718.1, CLEC2A, RP3-354N19.1, RP11-824M15.3, FLYWCH1P1, AP000457.2, RP11-228G3.1, CCN5, RP11-757O6.7, RP11-756P10.7, BRINP1, FAM90A6P, RP11-432M8.12, SBSN, PHB1P21, HAO2, OR1N1, OR10G5P, BOD1P1, E2F3P2, KLF8P1, GRPEL2P1, PPL, MMP27, RP11-152F13.10,
AIG1, AC103563.7, OR2M1P, RP11-379P1.4, RP11-408E5.6, CTD-2547E10.3, UBE2Q2P4Y, UBE2Q2P5Y, OR2A1, CYP19A1, PRKAG3, OR5H7P, IRX1, LGR6, ZSWIM1, RP11-702M1.2, TOPORSLP, RP11-1H15.1, OR2B7P, OR13F1, QRSL1P2, RP11-507K12.1, ELOA3BP, IGKV2OR2-10, RP11-863N1.4,
RP11-439M15.1, SNURF, SP9, ZBTB7C, RPTN, DNM1P47, CH17-39B16.2, CDON, GPR79P, OR4C49P, AC127070.1, RP11-37O16.8, OR13C4, SPTBN4, KCNK15, RP11-476I15.5, YBX1P7, STON2, RIMKLBP2, RP3-455E7.1, RP11-638L3.2, OR56B3P, SPATA20P1, RP11-395C17.1, AC005086.3,
RP11-1236K1.8, AKR1E2, FAT3, RP13-39P12.2, AC090625.1, NEK4P1, ENPP7P1, AC008171.1, TNNC2, SERPINB3, RP11-343C2.9, AOX1, OR13E1P, TP63, RP13-619I2.2, SNX29P1, RXFP4, CYP4F23P, RP11-458D21.5, PNMA8B, TAS1R3, KCNJ12, ACTG1P10, AC130360.8, RP11-644F5.12,
FAM106DP, RP11-432M8.3, RP11-498M14.2, RP11-347H15.1, EML2, OR52E1, KRT8P19, ADAM24P, GRIA3, RP11-231C18.3, PAMR1, ADAM1A, ENPP7P12, FRRS1, PCDH18, RP11-506H20.2, RP11-113A11.3, RP3-344J20.3, ENPP2, RP11-403I13.4, HSD3B7, MTATP6P7, AC012362.3, RP11-465I4.3, PRSS51,
RTL1, USP17L11, TWIST1, CTSL, RIMBP3, HMGN2P35, AC003989.4, RP11-420K14.2, PRKG2, SLC43A1, SERPINA7, RP11-781M16.1, CTD-2535L24.2, KCND2, MAB21L1, DRD1, AC003005.4, AC130360.7, RP11-293K19.1, CSPG4P5, CTC-344H19.6, OR5BJ1P, CTSK, AKAP8P1, RP11-822E23.4,
HTR2B, RPL37P3, EVC2, PCNPP4, ELOBP4, OR1H1P, UQCRBP3, HSPA1B, ROR2, SDHAP1, IL36R, CTSLP8, MCHR1, AC006195.2, AP002530.2, TBX15, EIF3KP1, HTATSF1P2, UNGP3, AC023908.1, PCDHA6, LCNL1, EEPD1, AC010642.2, RP11-45M22.4,
CACNA1G, MARK2P13, POR, SIM1, KHDRBS3, GPR137C, RP1-179P9.3, LSM1P2, PKD1L2, PLEKHF1, RP11-175B9.2, CTB-159G17.4, RP11-98J23.2, SLC9A9, RP13-580B18.2, AP004289.1, ADCY8, MRPS16P3, ACTG1P14, CLCA2, LAMA1, PSG10P, SMYD3, RBM14-RBM4, SERPINB4,
RP11-231C14.6, RP11-3B7.7, ATP8B2, RP11-603K19.1, RP11-122G18.9, ZNF324B, EIF1AD, SDHAP2, CBY3, KANK2, AC003002.6, PSG6, OR6L2P, RP11-432M8.2, GAPDHP47, USP17L1, GH2, DHX38, RP11-616K22.1, RP11-49K24.9, RP11-432L12.1, AC005779.2, OLFML1, TMX2P1, SLC1A6,
CYP2U1, NTN3, AF196972.3, STAT2, PLA2G10, GLDN, ASAP3, CACNG1, INMT, PTGFR, PCBP2P1, FAIM2, ACTR8, RP1-62D2.4, DPYD, RP11-108M11.3, RP11-20I23.1, RP11-367O10.1, TK2, RAB5CP1, LHX8, OR2A14, EIF4EP2, ADCY3, CTC-273B12.7,
RP11-151G12.2, CTC-490E21.13, RP11-95P9.1, TRIM35, RPS27P16, FAM90A14, IFT140, RP11-216M21.8, AC018735.1, ZNF75A, IFT172, SLC1A2, GPR78, NDUFA9P1, CLDN23, FZD1, RP11-51L5.5, FBXW4, PLA2G6, ALPL, SCG2, OR52W1, AC007312.3, SNX18P10, RP11-29H23.6,
SLC39A2, SLC27A1, OR7E13P, RP3-465N24.5, CPO, CHI3L1, KEAP1, YTHDF1P1, RUBCNL, ZMAT5, KRT8P44, SLC35G6, HTR5A, RP1-66H9.1, LRFN2, CSNK1G2P1, SLC1A7, HSBP1P1, NEK10, IFT122, OR1L4, SSX13P, RP11-49E18.1, AIP, RP11-347C18.4

Transcription factor: NR0B1 (nuclear receptor subfamily 0 group B member 1)
